Gene set: hsa-miR-1303
Species: Homo sapiens
Database: Harmonizome dataset MiRTarBase microRNA Targets
Description: microRNA 1303. microRNAs (miRNAs) are short (20-24 nt) non-coding RNAs that are involved in post-transcriptional regulation of gene expression in multicellular organisms by affecting both the stability and translation of mRNAs. miRNAs are transcribed by RNA polymerase II as part of capped and polyadenylated primary transcripts (pri-miRNAs) that can be either protein-coding or non-coding. The primary transcript is cleaved by the Drosha ribonuclease III enzyme to produce an approximately 70-nt stem-loop precursor miRNA (pre-miRNA), which is further cleaved by the cytoplasmic Dicer ribonuclease to generate the mature miRNA and antisense miRNA star (miRNA*) products. The mature miRNA is incorporated into a RNA-induced silencing complex (RISC), which recognizes target mRNAs through imperfect base pairing with the miRNA and most commonly results in translational inhibition or destabilization of the target mRNA. The RefSeq represents the predicted microRNA stem-loop. [provided by RefSeq, Sep 2009] (NCBI Entrez Gene Database, 100302284)
Link: http://mirtarbase.mbc.nctu.edu.tw/php/detail.php?mirtid=MIRT035871
Set type: microRNA
Association: target gene-microRNA associations from low-throughput or high-throughput microRNA targeting studies
Measurement: association by data aggregation

Genes (30):
ACTB AHNAK CDK6 DEF8 EIF3I FASN FAT3 FHOD3 FRS2 GEMIN5 HSCB HUWE1 HYLS1 L1TD1 MED13 MET MLLT6 NCAPD2 OR51E2 P3H4 PITRM1 PRRC2A PSME4 RPL7A RPS16
RPS8 RUBCN SOAT1 USP54 ZNF264
